# condensed chromosome kinetochore (GO:0000777)

Organism: Caenorhabditis elegans
Source: WormEnrichr library Coexpression Predicted GO Cellular Component 2018
Set type: genes predicted for the term from their co-expression with genes already linked to it

Genes (28):
orc-5, nasp-2, zen-4, bub-3, rfc-3, icp-1, lin-53, cyb-1, kbp-2, hcp-6, ctf-4, isw-1, lin-54, hel-1, efl-1, cdk-1, ung-1, T19H12.2, cdl-1, mrg-1, crn-1, sut-6, pri-1, dnj-23, bud-31,
pcn-1, dscc-1, ran-1
